# Cytosolic valine transfer rnas (TRNA-C-VAL)

Organism: Drosophila melanogaster
Source: FlyBase gene groups

Cytosolic valine-aac transfer rnas (TRNA-C-VAL-AAC) (6):
tRNA:Val-AAC-1-1, tRNA:Val-AAC-1-2, tRNA:Val-AAC-2-1, tRNA:Val-AAC-2-2, tRNA:Val-AAC-2-3, tRNA:Val-AAC-2-4

Cytosolic valine-cac transfer rnas (TRNA-C-VAL-CAC) (7):
tRNA:Val-CAC-2-6, tRNA:Val-CAC-2-2, tRNA:Val-CAC-2-1, tRNA:Val-CAC-2-5, tRNA:Val-CAC-2-4, tRNA:Val-CAC-1-1, tRNA:Val-CAC-2-3

Cytosolic valine-tac transfer rnas (TRNA-C-VAL-TAC) (2):
- tRNA:Val-TAC-1-1 (transfer RNA:Valine-TAC 1-1)
- tRNA:Val-TAC-1-2 (transfer RNA:Valine-TAC 1-2)

Identifier: FBgg0000413
Parent terms: subgroup of Cytosolic transfer rnas (TRNA-C)
Child terms with annotated genes: Cytosolic valine-aac transfer rnas (TRNA-C-VAL-AAC) (6); Cytosolic valine-cac transfer rnas (TRNA-C-VAL-CAC) (7); Cytosolic valine-tac transfer rnas (TRNA-C-VAL-TAC) (2)
